Organism: Homo sapiens
Source: Harmonizome dataset Pathway Commons Protein-Protein Interactions
Set type: interacting protein
Association: protein-protein associations from low-throughput or high-throughput protein-protein interaction data
Measurement: association by data aggregation

Genes (39):
- ACADM (acyl-CoA dehydrogenase medium chain)
- APBA2 (amyloid beta precursor protein binding family A member 2)
- ATAD3B (ATPase family AAA domain containing 3B)
- ATP6AP2 (ATPase H+ transporting accessory protein 2)
- CALM1 (calmodulin 1)
- ECI2 (enoyl-CoA delta isomerase 2)
- EIF3C (eukaryotic translation initiation factor 3 subunit C)
- EIF3E (eukaryotic translation initiation factor 3 subunit E)
- ELAVL1 (ELAV like RNA binding protein 1)
- FECH (ferrochelatase)
- GPT2 (glutamic--pyruvic transaminase 2)
- HERC2 (HECT and RLD domain containing E3 ubiquitin protein ligase 2)
- LRRC59 (leucine rich repeat containing 59)
- MAP7D1 (MAP7 domain containing 1)
- MYO1A (myosin IA)
- MYO1C (myosin IC)
- N4BP3 (NEDD4 binding protein 3)
- NEURL4 (neuralized E3 ubiquitin protein ligase 4)
- NRF1 (nuclear respiratory factor 1)
- NUP153 (nucleoporin 153)
- PLEC (plectin)
- PLEKHA7 (pleckstrin homology domain containing A7)
- PLK1 (polo like kinase 1)
- POLDIP3 (DNA polymerase delta interacting protein 3)
- PSMD11 (proteasome 26S subunit, non-ATPase 11)
- PSMD12 (proteasome 26S subunit, non-ATPase 12)
- PSMD6 (proteasome 26S subunit, non-ATPase 6)
- PSMD7 (proteasome 26S subunit, non-ATPase 7)
- RAD17 (RAD17 checkpoint clamp loader component)
- RFC2 (replication factor C subunit 2)
- RFC3 (replication factor C subunit 3)
- RFC4 (replication factor C subunit 4)
- RGPD6 (RANBP2 like and GRIP domain containing 6)
- SUN2 (Sad1 and UNC84 domain containing 2)
- SYTL4 (synaptotagmin like 4)
- UCHL3 (ubiquitin C-terminal hydrolase L3)
- USP20 (ubiquitin specific peptidase 20)
- VAPA (VAMP associated protein A)
- VAPB (VAMP associated protein B and C)

Set: ZNF770
zinc finger protein 770.  (NCBI Entrez Gene Database, 54989)
Link: http://www.ncbi.nlm.nih.gov/gene/54989
